Organism: Homo sapiens
Source: Gene Ontology annotations
Aspect: biological process
Evidence codes: IMP mutant phenotype

Shown not to apply (1):
- DCTPP1 (dCTP pyrophosphatase 1): involved in, IMP PMID:24467396

GO term: dTTP catabolic process
The chemical reactions and pathways resulting in the breakdown of dTTP, deoxyribosylthymine triphosphate.
Identifier: GO:0046076
Synonyms: dTTP breakdown; dTTP catabolism; dTTP degradation
Parent terms: is a deoxyribonucleoside triphosphate catabolic process; is a pyrimidine deoxyribonucleoside triphosphate catabolic process; is a pyrimidine deoxyribonucleotide catabolic process; is a dTTP metabolic process
